Organism: Bos taurus
Source: Gene Ontology annotations
Aspect: biological process
Evidence codes: IDA direct assay; IEA electronic annotation; ISS sequence or structural similarity

Genes annotated directly (4):
- HSPA9 (heat shock protein family A (Hsp70) member 9): involved in, ISS; IEA
- NFE2L2 (NFE2 like bZIP transcription factor 2): involved in, IEA
- TCF15 (transcription factor 15): involved in, IEA
- TMSB4 (thymosin beta-4-like): involved in, IDA PMID:2915977

GO term: negative regulation of hematopoietic stem cell differentiation
Any process that stops, prevents or reduces the frequency, rate or extent of hematopoietic stem cell differentiation.
Identifier: GO:1902037
Synonyms: down regulation of haematopoietic stem cell differentiation; down regulation of haemopoietic stem cell differentiation; down regulation of hematopoietic stem cell differentiation; down regulation of hemopoietic stem cell differentiation; down-regulation of haematopoietic stem cell differentiation; down-regulation of haemopoietic stem cell differentiation
Parent terms: is a negative regulation of hematopoietic progenitor cell differentiation; is a regulation of hematopoietic stem cell differentiation; is a negative regulation of stem cell differentiation
Regulates: negatively regulates hematopoietic stem cell differentiation
